# Ductal cells, Pancreas

Organism: Homo sapiens
Source: singleCellBase
Tissue: Pancreas

Markers, PMID 29608177 (1):
- KRT19 (keratin 19)

Markers, PMID 31699795 (2):
- FXYD2 (FXYD domain containing ion transport regulator 2)
- CLU (clusterin)

Markers, PMID 31932730 (3):
- APOL1 (apolipoprotein L1)
- ERO1A (endoplasmic reticulum oxidoreductase 1 alpha)
- CA9 (carbonic anhydrase 9)

Markers, PMID 31932730 (3):
TFF1, TFF2, TFF3

Markers, PMID 31932730 (2):
- CFTR (CF transmembrane conductance regulator)
- CRISP3 (cysteine rich secretory protein 3)

Markers, PMID 31932730 (11):
- C1S (complement C1s)
- C4A (complement C4A (Chido/Rodgers blood group))
- C4B (complement C4B (Chido/Rodgers blood group))
- CD74 (CD74 molecule)
- CFB (complement factor B)
- CFH (complement factor H)
- HLA-DPA1 (major histocompatibility complex, class II, DP alpha 1)
- HLA-DQA2 (major histocompatibility complex, class II, DQ alpha 2)
- HLA-DRA (major histocompatibility complex, class II, DR alpha)
- HLA-DRB1 (major histocompatibility complex, class II, DR beta 1)
- HLA-DRB5 (major histocompatibility complex, class II, DR beta 5)

Markers, PMID 32354994 (2):
- KRT19 (keratin 19)
- SOX9 (SRY-box transcription factor 9)

Markers, PMID 32579880 (1):
- KRT19 (keratin 19)

Subtypes: Ductal subpopulation 1; Ductal subpopulation 2; Ductal subpopulation 3; Ductal subpopulation 4
Papers: Batch effects in single-cell RNA -sequencing data are corrected by matching mutual nearest neighbors | Single-Cell RNA Sequencing Reveals Stromal Evolution into LRRC15+ Myofibroblasts as a Determinant of Patient Response to Cancer Immunotherapy | Integrating microarray-based spatial transcriptomics and single-cell RNA-seq reveals tissue architecture in pancreatic ductal adenocarcinomas | Single-cell resolution analysis of the Human pancreatic ductal progenitor cell niche | A Human Pluripotent Stem Cell-based Platform to Study SARS-CoV-2 Tropism and Model Virus Infection in Human Cells and Organoids
